Organism: Homo sapiens
Source: TFLink, small- and large-scale evidence (part 2 of 2)

Targets, continued:
VASH1, STK24, ZNF865, ZNF799, SLC17A7, FGF8, TEC, GPSM1, KIF17, NUF2, H2BC15, ALG1, KLF14, STEAP1, ZNF790, FMC1, SLCO3A1, NPPB, LFNG, PSMC2, IMPACT, ZBTB25, HDGFL3, HOXA11, ZBTB9,
SMTNL2, PRR29, LRRC23, CCDC142, DYNC1H1, TMEM200A, NUDT8, STXBP5L, LAMP3, ANKRD42, ADGRL2, KLHDC8A, PLCD3, CIMIP5, NONO, TNS2, SPATA4, PELI2, KLHDC2, GAB1, PCED1B, CARS2, IFIT5, NAA80, L2HGDH,
C6orf62, CXXC5, ALKBH7, LRRC4B, NDUFAF6, NOCT, ATP8B3, MNAT1, EIF4EBP2, KIF1C, PCBP2, UBE2S, NR2F2, FBXO24, POLR1B, GFPT2, ZNF485, TWSG1, RBM18, PCNT, PHPT1, VPS45, MPHOSPH10, SH3RF1, PIH1D1,
PEX5, EIF4E3, ST6GAL1, NCKAP5L, ZKSCAN2, EXTL2, TMEM132A, DAZAP2, RGMA, PLEKHA7, USP36, KLK4, HLA-DMB, RSRC1, FLT3LG, ZNF496, ARMC6, ZNF695, ISOC2, F11R, KPNA2, SOCS1, KCNIP4, FMR1, PRCC,
LSM2, FBXW5, MAGI1, RGS22, GDF11, CD276, GPR21, SLC35A1, C17orf100, ZNF710, SERPINE1, USP39, MARVELD2, RAB11FIP3, ENC1, SYNGAP1, CHRAC1, BMP2, ARHGAP11B, MRPL46, KCNA1, ZNF391, LPCAT4, DPYSL3, STOX1,
STAB1, MAT2B, MLH3, SMG7, FRMD8, CCDC186, PLEKHG2, TNC, USP32, DENND11, DST, OSCAR, IGSF3, SDC1, CD24, SNAPC3, WASF3, NOP56, SNX16, GPX1, RND2, SAR1A, IFT25, VAX2, RCAN1,
APOBEC3B, ARHGEF9, PLA2G12B, PLEKHA1, OAZ1, TMEM201, PPP2R2D, RAI14, ACVR2A, GET4, SSPN, TBC1D7, STEAP3, DVL3, DNPEP, GMPR, BAHCC1, KCNQ2, SLU7, FADS3, CFAP36, ROGDI, WDR19, PHF23, BRAT1,
VAPB, PIDD1, RHBDF2, HSPB1, TPST1, APLP1, ZMIZ1, MCF2L2, LARGE1, HCFC2, GALNT7, PALM3, TGFB3, LPP, MEAK7, GUCD1, GUK1, ERI2, ADCY7, TMEM248, SPSB3, PEX7, RIOK2, ATXN1, EFHB,
SAMD14, COLGALT1, PTBP2, OPA1, SAPCD2, ODAD1, TBC1D32, DPF1, NTRK2, MCM9, MCTP1, PRKCZ, RPS15A, CDK10, RESF1, PUS7, MEX3C, ACOX1, ACE, FSTL3, DUSP7, GADD45GIP1, MAN2B1, CAPN15, PRDX5,
ZNF879, RNF146, FBLN7, B4GALT3, TIAM1, FAIM, TOR2A, ENKD1, FAM167A, CYTH1, TNNT1, CHMP1B, DCBLD1, POLR3A, ANXA3, RABL2B, PFN1, ULK3, DLC1, ATP6AP2, TEDC2, NDE1, PDCD5, HEMK1, ZNF276,
MBOAT7, YPEL3, FAM117B, ZNF576, PAN2, MMP25, HROB, CCDC192, NDST2, HMGCR, GNG5, KLHL10, EPN3, SYT12, HSPG2, TICRR, BTBD6, KCNK2, SREBF2, MCTP2, DUSP19, COX11, TCP1, ARF5, EPS15L1,
SYTL2, BID, SPAG5, ACBD4, ANP32B, DIDO1, PLEKHA5, SERINC2, AHCYL2, LGI2, NTRK3, GLYCTK, TRIM45, PGM5, MRM2, NUDT4, IGF1R, CCNT2, NFIB, MKLN1, MANBAL, CARINH, TIGD6, PHKA2, COA6,
NUAK1, SPDL1, BCAS2, SIRT5, TGIF1, RUNX1, NACC2, HAP1, ZNF519, RWDD3, CUL3, TPRKB, PIGQ, LEF1, HSPA12A, ALS2, MAP3K13, FAM220A, SUPV3L1, TSPAN17, HOXC6, HDAC5, GAS2, KANSL1, RMP64,
CLINT1, RPAIN, DGKZ, CABYR, CAB39, SH3GLB1, EIF5A, LARP6, WDR18, VPS35L, TRNP1, PRICKLE3, ZSCAN22, CELF2, PIP5K1B, SPRY4, CENPO, PCM1, GORAB, GMFG, ZNF569, FHIP1B, ASH2L, SP5, DOCK3,
MCRIP2, TENT4B, SIAE, CIZ1, TMEM250, RAB40C, NLGN2, BBS10, CCDC106, SMUG1, MPG, WDR4, PRUNE2, SLC39A13, ATP5MK, TGIF2-RAB5IF, RPS10-NUDT3, CDIP1, AGBL4, ZNF687, CD164, MAX, ZAR1L, CCNJL, RXRB,
SLC35F4, GNA13, SYT9, VIPAS39, CFAP73, EFNB1, SLC25A15, TSLIG2, SYNGR2, HIRA, USP12, RCAN2, WDFY3, STX7, LEPR, GRIN3B, EFNB2, MAGI3, CLK1, SPTB, CREB3, HOMER2, MCF2, FCHSD2, SYT6,
PLLP, SSTR2, SKIC8, GPX4, SLC25A6, APP, HRK, TEF, UBE2F-SCLY, MTCL1, NUP210, PCLO, GPATCH4, TRIM32, MAP3K5, SEMA7A, MAN1C1, LSM8, ALG11, TMEM237, SMPD2, ZNF226, GRK4, WT1, CTSH,
THSD1, SYT5, IGF2, BLTP2, ETFA, PIGU, LAMTOR2, ECE2, SATB1, PRXL2C, SLC25A25, HOMEZ, ITCH, BARX1, HOXD10, XPNPEP3, ARHGAP11A, FADS2, RABAC1, PIP4K2B, PSMG4, AKR1D1, MAGIX, SPINT1, NID1,
DDB2, TMEM259, LDHA, MIB1, NICOL1, ZFP28, FAM13A, SLC22A5, ZNF571, SRD5A1, SFMBT1, SCRIB, NBPF3, BACH2, NT5C3B, AHDC1, ZC3H11A, IGSF9, PHYH, MLLT1, FAM114A2, MTMR4, NFYB, ESCO1, FBXO30,
VSTM2A, TMEFF1, DAPK1, YME1L1, MIEF2, CLCN6, MYO19, GTF3C6, BRI3BP, PPFIBP2, NUDCD3, PDGFB, NOC2L, MACROH2A2, BCL11B, EIF3G, CCDC78, INPP4A, UBA1, MAML1, CDR2, DRC9, CD151, RBM24, CHORDC1,
TRMT11, DEAF1, ADAM10, TMEM238, EDEM2, CCT7, WIPF1, EIF4G3, VARS1, ZNF629, KLHDC4, CFAP61, CEMP1, PSEN2, PPP2R5B, CORO7, PLEKHJ1, SHISA5, NMB, ZKSCAN5, DNAJB2, RNF152, BORA, FAM81A, ACYP2,
CAPN10, MRPL11, GTF3C5, SLC23A2, LRRC63, SLC41A3, TIMM23, FOXJ2, TCF3, SUSD4, LRRC36, GATAD2A, ZNF581, TGIF2, TSPAN12, POP4, DERL3, LMNB1, CRELD2, NHLRC4, TSLIG3C, RPLP2, GFPT1, SSR3, ZNF75A,
PRKAA1, EIF3F, ZC3H12C, PLXND1, ZNF84, OTUD7A, PPM1N, ABHD1, C12orf76, SMARCC1, CASZ1, UQCRH, CFAP65, OCIAD1, SNCB, SAXO5, BACE1, RPS6KA2, IQCE, LIMD2, FA2H, ARPC1B, MFAP3L, PIEZO2, PARP10,
AP2S1, NAB2, ZMYND8, PNPLA3, HPS6, RGS14, POLR1D, RBFOX3, MEGF10, KAT6B, RB1CC1, CLIC4, GNA12, RHOF, JOSD1, ENTPD5, OXSR1, RSPH3, CDH1, GPATCH2L, MEIS3, SRSF11, ETV1, MRPS28, ZDHHC8,
DCK, TMCC1, PACS1, ACO2, DGKA, MEX3A, DUSP5, GALNT12, CDIPT, FTSJ1, VGLL4, CDKN3, VPS13A, DRAP1, SLC29A2, YWHAH, DNAJB1, IRF2BP2, CCDC171, BMAL2, SGSH, UBE2L6, HOXB2, CYP2E1, IFNGR2,
PDCD2, EFCAB10, FNBP1L, HLX, TNFRSF10C, ANO5, ANKS6, PAPOLA, AKAP8, STIL, DESI2, LMAN2, PIGN, KCNS3, KCNMB4, CLN6, PIM1, MRTO4, ARIH2, LRIG1, FAM234A, TMEM79, RPL10, NR2E1, EXD2,
INTS13, TPT1, IPO13, SLC39A3, TRAM2, LYSMD2, ZSCAN21, ENY2, ESRRA, USB1, CENPS-CORT, EEIG1, PMP22, MICOS10-NBL1, CKS1B, TGFBI, SIRAL1, CORO2B, CABLES2, NCAPG2, ABCA3, PACRGL, MRPS11, MECOM, DNAJC18,
SLC20A2, TXNDC5, CASKIN2, MBD5, MRPL52, PWP1, GOLGA8B, NRSN2, IRX3, AKAP10, GPRC5A, TLE5, CRIPT, RARG, ERCC8, ERCC1, CDC23, SRSF10, SYNPO2L, COP1, PHF24, MIER2, MARK4, NFKBIB, VDAC3,
TLL2, MRPS22, CAPZB, DEF8, LRP11, LGI4, ZNF793, PET117, SRSF3, PARD6G, DMRT1, COX15, EIF4ENIF1, SMCHD1, RAP1GAP, ZFAND2B, TBXA2R, ZNF266, AP1G1, SLC4A4, ZNF280D, SF3B6, ZNF19, CADM4, PPP1R12C,
TTLL12, RGS17, SNX6, RASGRP1, AGTRAP, KCNJ6, DPEP1, ZMYND15, ZC4H2, TENM3, AASDH, LRRCC1, ARMH4, GGH, CHRNA4, ALG13, LYRM4, SMIM10L2A, UNC93B1, GABARAPL1, CLASP2, KCNJ2, HSPA9, CHSY1, TXNRD2,
EGLN3, PDIA5, ZNF566, H2BC12, RNF168, FOXP1, UBE2D4, E2F3, ASIC1, ZNF891, PXDN, MTHFD1L, AAMP, ZGRF1, LRRFIP1, PDE5A, NKRF, PEX14, RTEL1, ZNF736, PALLD, LTV1, GTF2A2, TMEM39A, ADARB1,
ERCC5, MFHAS1, APIP, TRMT1L, PACC1, ABHD17C, GPR101, FIGN, HOXD13, COMTD1, KCNH1, USE1, NR3C1, CCDC137, TBCC, FGF9, RAD52, MAP2K3, ACAP3, INO80B, MORC3, CDC20B, HMGB1, MPI, NIP7,
RTN3, SEH1L, ITGB1, BRF1, ALOX15, GPBP1, BAG6, HIVEP3, WIF1, ITGB1BP1, TMPO, WDR59, SYNE2, FAM120A, HRH2, IPO7, CHMP6, CDKL3, SLCO2A1, CEP126, OBSL1, ABCA5, VANGL1, MANEAL, TXNL4A,
DNAJC2, CNPY4, RAB1B, EIF3L, PTPRS, KIF26A, CRTC2, SPICE1, CENPV, CRMP1, ACY1, TCAF1, ARL1, DTX4, ZNF112, TMEM185A, B3GAT1, CMPK1, MPZL1, YAF2, GRM2, TBX6, TLCD4-RWDD3, SEC16B, MED6,
PSMB1, ITGB8, UBE2R2, TK1, RALGPS1, TDRKH, HELZ, GALK1, SH2B2, SHMT1, GADD45G, NTAN1, IL17RB, EIF2B1, GARIN5A, MAST2, ATP6V0D1, XPO7, COQ4, BLOC1S3, PPP2CB, ONECUT1, KIFC3, KARS1, PABIR2,
HRAS, KCNQ1, APLP2, OSBPL1A, ELAC2, FPGS, ACTR2, RPP25, VCP, TACC3, SPAST, CDKN2C, ARMCX3, NR2F6, DECR2, RASGEF1A, SFPQ, HBEGF, MOSPD3, ZFAND4, NUDT1, OSTM1, SNRNP35, ACTR3, TMEM101,
SLC13A4, USP13, BCAS4, TRABD, DIP2A, RXYLT1, SRSF12, CHD6, C9orf43, MED8, SIRT7, SEMA4D, RFTN1, SPPL2A, PDK3, PPEF1, SPINT2, NAPEPLD, ATAD3C, FRS2, CSNK1D, SERPINB8, WDR76, HDHD3, GSE1,
NDFIP1, ETNK2, FURIN, PLPP3, COG4, NRDE2, SLC35E2A, KIF20A, HIF1A, PIAS1, ZBED6, OSGIN2, ZCCHC17, SCRN1, BBOF1, CCND1, LRR1, PIK3R3, FADS1, TRAF2, CTSB, PLEKHA8, SNRPC, POR, SIRT2,
ZC3H18, MTHFS, POLE3, POGK, SFXN5, TSR1, PLXNB3, TNFRSF17, APBB3, ST6GALNAC2, ZFYVE28, TMEM91, LEMD2, MDGA2, SLX9, VRK2, NIBAN1, KIRREL2, LIMK2, DNAJB12, TFRC, ADAMTS18, SPAG16, PLEKHB2, CAPN7,
MYSM1, DCAF8, LRWD1, RASIP1, PHF21B, MT1F, ASB13, KCNJ10, TDRD3, CCDC38, HELQ, AFAP1L1, MTRF1, CYP1A1, ASXL3, CAMK2N1, ANKRD36, DNAJB14, ZDHHC17, HFM1, SNX18, GADD45B, PINLYP, MYPOP, EPS8L2,
ZNF572, EEF1D, FHOD1, CFAP96, TBKBP1, ZNF761, DMRT3, ADIPOR2, LRRC61, EFHC1, SIAH1, TMEM102, NRGN, DOK6, STAT2, IFT74, RUNDC1, HMX3, RSAD1, SET, TICAM2, ARFGEF2, ZMYM3, TBC1D19, TBCB,
NOVA2, IDH2, APH1B, FBXW9, C2orf72, LRRC40, PAX1, LRRC1, AKR7A2, GPD1, HK1, ZNF596, SLC25A22, HMGB2, BATF3, ZBTB14, ZNF846, DNAL1, RAE1, EVC, SSU72, CSNK2B, BIVM, VPS13C, EDC3,
HEATR5A, FBXO9, MRPL28, XYLT1, ENOX1, PASK, TMEM74B, GANC, SAMD11, PTPMT1, DLAT, RHCE, SULF2, SOD2, NIBAN2, MRPL45, HNRNPDL, PCBD2, HIBADH, ZNF839, PHC1, HRH3, REXO1, ZFP64, GNG10,
DLEU1, TOP2B, BABAM2, EXOSC7, MIPOL1, PMEPA1, NAT10, SNTG2, KDM1A, DDHD1, ZNF577, PFN2, TULP3, ACVR1B, RAD51D, KANSL2, THEM6, EGR2, PROCA1, CYB5D1, ABL1, TRIP13, TIGD7, UAP1L1, FGFR1OP2,
KRT17, RCOR1, BTBD1, RBX1, EED, RSU1, ANKEF1, CDC14A, N4BP1, ARHGAP28, PRKG1, GJB6, RBM6, ZNF395, RTN4R, NFE2L1, SAR1B, BNC1, ADA, GLI4, RNF182, PET100, RNF6, ADRA1A, BRSK2,
TACC1, SLC18A3, LINS1, ENDOU, CCDC9, NDST3, SPIRE2, UBA5, FABP3, FEM1B, ZNF821, ERC1, PDF, NIPA1, POLA1, RNASEK-C17orf49, NHERF2, COQ2, UBIAD1, ASCC2, TLR3, BHLHA15, HDGFL2, DTNBP1, PLD2,
HMCES, AIDA, CUL7, TTC31, SAMD13, GPR85, DPY19L3, SH3BP4, TRIM41, DLK2, BEAN1, CLPX, SGMS1, AFF3, CUTA, ZNF589, ZNF211, DYNC1LI2, GTPBP8, KCTD20, NF2, ZNF83, BRMS1, RLIM, MAP3K10,
PPP6R2, SLC67A1, FNDC5, DZIP1, RACGAP1, HMGXB3, CTSA, FBRSL1, CDC6, NOL4L, BTN3A2, EIF4A3, PGAP4, ANKRD9, C21orf58, LPIN2, CNPPD1, MAPK8IP3, TMEM87B, MADCAM1, CHID1, HPS4, HRH1, RUSF1, RBM22,
NSMF, LRP6, ELK3, SYNC, PFDN2, MPZL3, PRR3, ITPR1, ADM, PRADC1, MUTYH, TBC1D22A, C3orf80, MAP4K2, PITX1, C10orf143, AEBP2, PATJ, CDC45, STX1B, NEK10, TSKU, CMTR1, DELE1, KLHL12,
BCOR, MCUB, RHOT2, TEKT1, USP43, TRAPPC10, C2, NET1, KLHL3, YBX2, CELF4, ZSCAN20, ZNF780B, PTGES2, MAP3K21, PPY, AOPEP, COX7C, HOXC13, EPHB6, PDK1, FGF11, WDR91, RBBP8, ADAM11,
GABPB2, TEP1, DYNLT2B, LNX2, WIZ, POU3F1, RXFP4, SLC37A1, CCSER1, KBTBD3, CNOT4, COXFA4, SRGAP2C, GLUL, CYP2S1, PRKAG2, CHST10, MLYCD, MATCAP2, CDKAL1, ZFAND1, EDNRB, FBLL1, VGLL3, KLHL21,
DACH1, ABT1, LGR4, THAP11, GAPVD1, SFRP5, RPN1, ZNF654, CAMK4, PTCD1, COL24A1, CCNJ, FJX1, PLPP5, ZNF410, SERF2, HARS1, DALRD3, TYW3, TAF6, LBR, ATP5PD, GNB2, SAXO6, SLC1A4,
PPFIA4, ARMH1, HDAC3, FAAP20, LATS2, IQSEC2, CYP2R1, RAB1A, DCLK2, MIF4GD, SNX14, FOXP4, C11orf96, NEURL2, FAM110A, THAP4, ETV3, CDH23, SLC35B2, LZTS1, DLGAP3, WDR47, DNAAF4, EXOSC1, POLR2K,
PAIP2, CACNA1G, F12, CDC42EP5, DDX6, CRADD, ARPC4-TTLL3, GPAM, LARP1B, ZNF548, RAC1, MAPK4, ECH1, MRPS18B, RETSAT, TLE6, PEX11A, NOL3, ATG7, PLEKHF2, MAPK12, LY6K, HIGD1A, ZNF490, CALM1,
ST3GAL5, SLC25A28, RDH11, KBTBD11, CNGA4, SSBP4, ZNF236, ADO, HNRNPLL, RNF4, SAMD5, ACKR2, AIF1, MYO1A, CRAT, SLC48A1, INTS1, TTC19, ZNF830, CHMP2B, C17orf58, KLRG2, UTP3, PLXNA3, PHF12,
MXI1, PTCH2, TLN2, DGKD, CLSTN2, AGPAT1, EMX2, MICAL2, STAT1, CREB3L4, BICD1, ITGA3, PIMREG, BAG5, TOP2A, ELFN2, RETREG3, ARHGAP40, OTUD6B, GPRIN1, NTNG2, LAMTOR4, GAS1, PFDN1, PGAM5,
MAGT1, ANG, PDP2, PIERCE2, EXOSC5, LSS, ENO3, TRIM68, CCDC102B, APEX1, SNU13, TLCD1, COL23A1, ARMC7, ZBTB10, LMCD1, EBNA1BP2, BBS1, CCDC112, ZDHHC14, TMEM116, PGRMC2, STRADB, RPS13, ADSS2,
AHI1, MAST4, OGA, DNAJC16, SPIRE1, OLFML2B, ANXA4, PEDS1, SCPEP1, FAM168A, COL9A2, SLC16A2, C8orf88, FGF21, TXNRD3, ZNF333, APOBEC3C, ARHGAP21, SLC7A7, THSD7A, TMEM232, SDCBP2, SNX1, WDR73, OLFM1,
COA1, MTCP1, UBE2L3, ADD3, CIAO1, ESAM, ANKRD10, QDPR, MAU2, FGF5, DHODH, ADGRA3, FUNDC1, KLHL27, ATP1A1, KRT10-AS1, SPATA2L, ZDHHC16, ZNF155, MTUS2, ADGRB2, TBC1D8B, H1-2, BAMBI, FOXO4,
MRPL21, MAPDA, PI4KB, ZSWIM8, SLC12A8, LRRC15, DMKN, DCTN1, TRNAU1AP, ATP13A1, PARP8, TM2D3, ACTR3C, LIG3, RASGRF2, PPP2R1A, STX16, ECPAS, FAM120C, TEX38, NUDC, GPCPD1, AGPAT3, MAP4, ROR2,
NIFK, STX16-NPEPL1, IL7, DLX3, CARHSP1, BIRC3, EIF4E1B, HARS2, NCLN, BAD, CMTR2, PPP2R2C, CREBBP, SLC35H1, HLCS, CMTM3, ENTPD4, NTMT1, CAPN5, RPS12, ATG4C, BICDL1, KICS2, PDE6D, G3BP2,
MRPL30, BPNT1, DTNA, TCTA, CREBZF, GPD2, CTH, DNAJC6, OSBPL10, CCNA1, SH2D6, GPS2, MZT2B, B9D1, COL27A1, MAP1B, AP4S1, KDELR3, COX20, RPL23A, KPNA6, POGLUT2, CACNA1H, P3H3, MSX1,
SPINDOC, CMTM4, FBXL19, PRPF40B, ESYT1, PNKP, NCMAP, MATN2, GTF2B, SRP14, WNT10A, SYN2, FAAP100, ZNF195, NUP43, FBXL17, CNOT6L, METRN, SF3B4, C8orf82, TRMO, TWNK, FDX1, GLRX5, SLC25A35,
DKK3, DCST2, RPP14, IMPDH1, NFKB2, PROSER2, SSR2, DHRS1, GASK1A, KIAA1549, ELL3, DUSP15, BMI1, MBOAT2, PODNL1, MOXD1, FERMT2, RPS6KA4, PHF5A, ALG12, APEX2, TMEM130, TPRA1, GTF2H3, XKR7,
RORA, TRABD2A, PDS5A, SCYL1, CSNK1E, UTP4, ZNF26, ATF7, CASTOR1, GCLM, ST3GAL4, DZIP3, SURF1, UEVLD, DHCR24, RCN2, GLI2, TPR, MICB, GNL3, HDHD2, RAB3B, WNT11, SDR39U1, CPSF4,
ITPR2, GCGR, XRCC6, PJVK, PSMA7, CNNM3, SLC75A1, GK, ESR2, APBA3, KDM4A, KIAA0930, HM13, NUDT4B, MAP2, KAZN, ACTMAP, ZFR, RABGEF1, LSM5, SRGAP1, SLC9A7, IL23A, NTHL1, ARMC8,
NDUFS2, RNF227, FAM20B, FAM86B1, C1QTNF6, NUDT2, RALY, EARS2, STAG1, APH1A, ZNF426, GLG1, ANKLE2, GABARAPL2, DAP, CRIP2, IMP4, RAB43, PKM, WIPF3, KCNIP3, ZYG11A, PRR11, SCOC, POFUT2,
EXT1, IRF2BP1, ANK2, CCDC28A, ZNF341, COG8, EIF4G2, UBE2Q2, PURB, SLC22A15, VPS33B, BLCAP, MEF2A, ZNF493, GTPBP3, C1orf54, DNAJA1, REEP6, ESYT2, NAGPA, MDGA1, DESI1, RIN1, TBC1D20, EIF2AK3,
ALDH2, IPO5, BYSL, ACACB, NIN, TBC1D5, FAIM2, ATM, LAP3, NDUFAF2, CHAC2, SLC39A1, SPRED3, CRACR2A, AVL9, FIBCD1, RBAK-RBAKDN, KLHDC8B, ANKRD36C, UPK2, RITA1, PLA2G12A, USP3, SUV39H2, ZNF354B,
CUL4A, ARHGAP42, ANKRD18B, DCAF11, ZNF585B, PAK1IP1, EFTUD2, ZNF34, IL6R, UBTF, SLC27A6, TFAP2C, DNM2, RAPGEF6, FAM184A, CERT1, POU3F3, FGD6, PAPSS2, MAN1A1, HDAC4, PRPF18, RTN4RL1, TBX1, TOMM20,
NAA30, LSP1, KPNA1, ZBTB6, RTN4, IST1, SYNCRIP, GABBR2, RALB, APOBEC3D, BCL7A, KIF20B, UBC, PRELID3B, HADHA, WBP1, FBXO25, PNO1, TGFBRAP1, ZFYVE16, CPEB2, RNF216, ZNF438, SHARPIN, ATF7-NPFF,
UFM1, LHX2, TAP1, RAB15, SHB, FAM177A1, PHLPP1, RNF130, RBM41, TMEM64, ABI3BP, PSMD13, TRAM1, AGO3, CRNKL1, DLX1, DHX38, AARSD1, THRAP3, DPYSL2, TIGAR, PATL1, ZNF606, IRX4, CKAP5,
ADNP, FAM110C, PPM1H, ACP6, EHD1, ATP7B, ELMOD2, CNNM4, NDUFAF8, MSL1, EPS8L1, DYNLL1, FOXO3, FARSB, USP31, PAX6, CADM2, ZC3H12A, CBX1, TBL1X, PRKAR1A, UBAP2, ZNF639, XXYLT1, CD59,
CAPN2, PRTG, HECTD3, APOBEC3A, UBN1, KIF13A, ZNF473, HMGCL, MSRB3, TP53I3, NCOA2, NAP1L1, SIRT3, TBC1D12, AMD1, CHDH, TIMM29, TRMT112, ARAP3, ULBP1, JAK2, NRP1, SLC16A10, UBE2J2, YEATS2,
PRR36, MAGEF1, SNAI1, CCDC87, BCAR1, PARVA, FBXO17, NOP14, TSPAN4, VTI1B, ZNF699, ZNF182, MIB2, ATP6V1A, ZSWIM1, LBHD1, MBD3, ATP5F1E, SLC35C1, ABL2, FAM76A, ANAPC16, ZSCAN2, HOXA3, PGP,
KCTD17, VWA7, EAF1, SUMF1, RBM38, SEMA3C, CHD5, CUEDC2, ST3GAL2, PCNP, DOK7, ASCC1, UPP1, SYF2, ZNF770, NFIX, CITED2, ARHGEF12, MLLT3, FAM111B, ELOVL7, KCNC3, MARCKSL1, YWHAG, UIMC1,
OSGIN1, ZFC3H1, MAPKAPK5, SLC6A8, GALNT6, DMTF1, ALKBH5, GLB1, CLDN1, RNF144A, KDM5C, EGR1, LRRFIP2, THBS3, RBKS, PECR, PTCHD1, NUDT17, SIMC1, HMG20B, ANAPC5, SRCIN1, RMND5A, PPM1B, NOP9,
RNF217, CXADR, AGTR1, KLF13, NUP88, ARK2C, GSDMD, OTULIN, TRIM25, IL17RD, SPOUT1, CDT1, OTOP2, DNAAF5, CCNG1, LUZP1, FLOT2, GINS2, NAA35, CDO1, TULP2, CRIPAK, AHCTF1, CHN2, HES2,
THSD4, CDV3, DOCK9, PLAAT1, PPIA, EVI5L, ACTG1, LTK, NBPF14, EEF2K, ASH1L, MYCBP2, CCDC117, MACO1, SPAG4, PARP6, CD9, LRRC2, RBCK1, TMEM70, RNF150, FSTL5, MYC, OTUD4, MSL3,
NANP, PTPRG, MCOLN2, FOXA2, MYLK, CALHM1, ZNF354A, FAHD2A, ACHE, AHNAK2, KCNA7, FABP5, CAPRIN2, SP3, KIAA1217, IL15, PRKCQ, PDXDC1, SPG7, ADGRE5, SHF, TRAPPC4, INSYN2A, SNRNP40, UNC45A,
MVK, TMED7, COX7A2, WARS1, TERF2, DUSP6, SGCB, ZMYND12, H2AC18, LRFN4, EDNRA, KRABD4, HTR3A, APBA1, CNIH3, ERO1B, COX10, SLC38A11, KMT5B, ASNS, CPLANE1, CLOCK, HUWE1, PEDS1-UBE2V1, TEFM,
ANKIB1, PAK1, ENTPD6, ADSL, LCMT2, KBTBD8, ZUP1, HSPBP1, TYW1, CAP2, ZNF286B, SHFL, UPF3A, TADA2B, ZBTB8B, EMC1, PIGV, SMS, ABCA2, ATIC, NEU1, SEC31A, GPR3, ADAMTS17, NDUFV3,
VWA3B, IFI30, CCDC3, CPSF3, FAM53B, RAB11FIP1, PMEL, LDLRAD4, RAP1GAP2, SETD2, PRKD2, CHIC2, PLP1, ACADM, SLC38A2, PCMT1, PARP1, YIPF2, FBXL9P, TLX3, ATP6V0E2, NDUFAF3, DAP3, RERE, ANKRD13D,
MAP2K4, MED9, TNKS, DOLPP1, STAMBP, BAP18, CTDSP2, STX11, ZNF417, BEND6, AP1B1, CDC16, WTIP, BBIP1, RPL22, ZNF467, AP1M2, NIPAL3, ADAMTS20, NMRK1, TSFM, PSPC1, SARAF, HGSNAT, BRD9,
METTL25B, MYO15B, MECP2, MEIS2, BRD8, SEC61A2, DNAJC14, IFNAR2, SASH1, CDK13, NFYC, TANGO6, HENMT1, BABAM1, ARFGAP2, ITPRID2, FBXW7, XAB2, RHPN1, PDSS1, BBS7, PRKACA, CDK11B, LARP7, RGS7,
MTHFR, SLC25A11, ARHGEF39, SLC25A36, MCL1, ADGRL3, WDR5, MPP1, GPR83, PHETA1, SMAD2, CTC1, LPCAT3, RUFY1, HADHB, SCAI, BCL11A, YKT6, INSYN2B, RNF34, GATAD2B, SASS6, SFXN4, DDX60L, RILP,
WDSUB1, DPCD, CCDC42, CEP70, ABCA7, LRP12, IBA57, PRKCA, STAU1, XRCC1, NUP133, LHFPL2, ABCB8, USP46, ATP5MG, BMAL1, DKK1, CCNI, ELOC, WDR25, LRFN3, ARVCF, MRPL43, PRDM6, PRMT2IP,
VRK3, LYSET, KNL1, TSG101, SLC23A1, LRRC37A3, KAZALD1, RPL36, DAG1, BEGAIN, RNPC3, PIWIL2, OSGEPL1, MAP4K5, RAP1B, ACO1, CCDC74B, PLAUR, SOWAHA, TALDO1, CACNG6, KIF5C, SCAF4, STAC2, LNP1,
NUBP2, YIF1B, UVSSA, DERPC, ZNF444, PINK1, NPHP3, CNPY2, MTSS1, PTPN4, ZFYVE27, SRP68, KHK, MST1, PBRM1, NAA50, CAMK2N2, TIPE1, CDH3, JAK3, TMEM86A, BLM, PAM, UBE2E1, SMG8,
BCAP31, KLHDC10, ROCK1, NOTCH2, UQCRC1, CCHCR1, SAMD3, BARD1, VPREB3, NEUROD2, ARHGAP26, CORO1B, ORMDL3, BRPF1, ACTN3, MAP3K14, MNT, STK33, SLC25A29, TDRD7, CPM, CPNE8, SNX30, TBCCD1, PREX1,
CEP85L, KLHL17, PFKP, KIF13B, PPA1, AGAP1, RGS20, ATF4, DPP8, SOWAHC, ALDH3A1, ATG13, PHF2, SLC44A3, MINAR1, DCLK3, BRI3, DUS1L, SLC6A6, PITRM1, BAIAP2, JADE1, SFT2D1, MFSD2A, ZNF223,
CISD3, ZBBX, H4C1, RAB11A, DDX50, HDAC6, RPL38, GABRA6, BMS1, AFTPH, CDC25C, POLA2, CLPTM1L, MCOLN3, SOCS7, NRG1, NFX1, ROBO2, MIR1915HG, TTC5, FANCE, XPC, MID1, ICMT, BRD4,
SEC14L1, IZUMO4, RTRAF, LRCH4, RGS5, ECHDC1, PGAM1, CISH, ITGAV, SYNGR1, PSMD3, CCDC33, CCNH, SEC11A, FAM174C, MAP2K7, CCS, EBPL, ADGRE2, MDFIC, UBE2V2, C10orf53, POLD4, BAP1, SMARCD2,
CABP1, GPI, KCNK9, POLR2E, KDM4B, ZBTB7C, ADAMTS1, CTHRC1, IP6K1, TVP23C, FAM228B, PIPOX, TRIM33, C6orf52, CREB5, NADSYN1, MAFG, PCSK1N, KCTD2, TSPAN14, TTBK2, PPCS, PPIE, FKBP1A, WDFY1,
TRIT1, HECTD4, MYEF2, COL13A1, RAF1, NIF3L1, MTA1, INIP, KLHL25, EPHA5, SNX29, PLCB4, EEF1A2, EGF, SELPLG, AIMP1, OSGEP, RUSC1, PEX26, ARHGAP17, ZNF528, CASTOR3P, RASAL1, ERG, ACACA,
ITPKB, CBX5, RPUSD3, USP48, NUP98, TMEM97, SNX12, MYORG, UAP1, DSTYK, UQCC5, IL20RA, RPRML, SF3A2, LRATD1, NT5M, TEAD4, SMIM10L2B, SENP1, LHX6, MSANTD2, AKT1S1, ZNF543, DNAAF11, KLHL20,
TIMM23B, GPR161, MED24, VEZT, PIK3IP1, SMC1A, INPP1, RASSF7, SLC25A5, CDCA7L, RMC1, S100A10, EDEM1, CYB5R3, CTU1, C22orf23, WDR20, LHFPL6, ZNF460, SLIT1, WDR45B, PRKACB, CSGALNACT1, DPM1, ATL1,
ZSCAN18, MSMP, SATB2, ARL4C, PPP1R13B, GATA2, USP49, STRA6, FAM174A, LRRN1, HOOK1, CDC42BPA, SCO2, PLEKHA6, SH3BGRL3, DNAJC25, DDX39B, SLC12A4, TBCK, PDZRN3, PGAP2, RAB4A, VPS28, NCOR2, UBE2E3,
SPATA33, TDRD12, LPGAT1, ABR, CDYL2, PRSS16, PDE10A, VEPH1, MTMR14, ARHGEF10, DLL1, CBL, BCCIP, LRRC4, SOX6, DNAI1, LRRC75A, TAF8, LMNA, PLAC8, FUT8, UCHL3, AMIGO2, CTCF, DBNDD2,
ATXN2, NAMPT, CLEC2D, TNRC6A, DUSP3, RUVBL1, HDLBP, SPG21, NGDN, RPL35A, KCMF1, PHLDA3, RREB1, TLE2, PSRC1, SPATA24, MID2, PAF1, MEPCE, MRPS7, TOB1, SZT2, DBNDD1, GAA, UNKL,
RPP38, ATP1B1, PPIL4, S100A14, ADAM9, RBM8A, SMCO4, KIF9, SLC10A7, DAO, TSC22D1, TMSB10, FOXC2, NCOA1, HOXB3, PTPN2, ANKS1B, BCL6, ISOC1, TBXT, TBL1XR1, ADGRF2P, TADA3, MTMR10, NEK9,
AZI2, ADAMTS12, BRSK1, PARN, RAC3, GYG1, ZNF652, RAPGEF3, TEPSIN, ACTR8, CCDC150, PLK2, NSMCE4A, SLC61A1, GLT8D1, LTBP2, CEP152, TRMT44, GGA1, USP7, SETD9, AKT2, RSPO4, USP53, ADAMTS3,
SELENOF, DAAM2, BOC, ALDH16A1, USO1, KCNH7, SMIM20, SLC46A1, SYT14, ABCC5, SACK1G, DLX6, QNG1, CA13, RSPH4A, CSGALNACT2, ZNF704, PRDM2, TFEB, CHPT1, FOXI3, RFXAP, MATCAP1, MED7, B4GALT7,
ZNF570, MBP, MON2, CHCHD4, MTF1, XTBD1, LCMT1, SLC35F2, CDCA4, WNT9A, LIX1, PNPLA7, MAP3K3, ITM2B, EPHB3, TAF9, RDH14, FBXL6, CERKL, ZXDC, ALDOA, FCHO2, PCSK4, MYRIP, EFEMP2,
GRM8, STAP2, METTL2B, NEMF, TUBB4A, POLRMT, SYPL1, ASXL1, MVB12B, HLA-B, UROS, MGAT1, PCDHGA1, SNX9, TMEM127, MRGPRG, NDUFS3, TMEM53, PRKCB, TBC1D4, BRAF, ABHD17A, URGCP, MRPS5, TAF1A,
DHX40, MRM1, RRAGD, NAP1L3, GFRA2, SPPL3, TLE3, H1-10, TXNRD1, FKBP4, CEP295, XKR8, MON1A, TEDC1, AFMID, FTH1, RNF13, CD99L2, GAD2, VMA22, PREP, VPS13B, ADRA2C, DENND2C, MSL2,
FAM120B, KCNJ5, TSACC, CCDC124, MTMR7, TENT5A, ALG6, POLD3, RPL39, DUSP14, SLC30A7, LGALS3BP, TXNL4B, REXO5, PKP2, ZNF529, FEV, SCAF8, TMEM14B, ATP8A1, GSS, CLDND2, EVL, TET3, SLC50A1,
FOXL1, FXYD3, WDR77, TRIM2, COMMD7, SIRPA, H2BC21, ANXA11, RTL6, PER3, SUPT20H, TRIM11, ARCN1, ZNF555, ZFAND3, ARID1B, SH3KBP1, DGLUCY, KCNN2, NUDT16L1, CENPBD1P, NLGN1, STAM2, POMT2, YIPF4,
EML5, TRIM4, NEK8, QKI, DHX37, ABCD1, SCARB1, TMEM218, MISP3, MGAT4B, PHACTR2, TTC29, HPCAL1, EOMES, SH2D5, EIF3E, NUP85, COX7A2L, KTN1, CCND3, FBXL2, C1orf198, MUS81, HOMER3, CCBE1,
PLCXD1, MEIS1, DDR1, HIC1, CIMIP6, HPSE2, STRIP2, TSHZ2, POFUT4, RNF138, DIS3L, MACC1, PKIB, ZNF583, RAN, ZNF329, IQSEC1, INPP5K, LYPD6B, USP24, PSD, B4GALT2, CPEB1, NOX5, KLF4,
C15orf61, TOMM70, BRD1, TUBB4B, CDK16, C3orf49, GID4, ALKBH2, BCO1, RPS6, RPL21, ATOSB, GINS1, SORCS1, PCYOX1L, TRAK1, FHL3, FUBP3, TCAIM, PRKCE, ALG14, ZNF787, SLC25A24, CEP68, INSIG1,
INO80D, MEGF11, UNC119B, GCDH, THRA, SEPTIN10, FBXL5, RNF19A, PTP4A1, NAT1, WRNIP1, RAD21L1, CYB561A3, CLDN12, TRIM36, MIA3, CLK2, SQSTM1, ALDH18A1, VWA5B1, RAB8A, CREB3L2, FLT4, CDCP2, RASGRP3,
FOXP2, CTNNBIP1, MED25, GSTZ1, NHEJ1, PLBD2, CAPG, GHR, HLTF, MAP3K11, CUL5, ARFGAP3, TCEA2, CNP, POLR2J3, ESD, AHSA2P, HSF1, ECI2, RNFT2, FBXL18, ASPHD2, ALKBH4, MRPL22, CHST3,
ZZZ3, DNAJB5, SCARB2, MMAA, PSMD2, MDM2, TMEM50A, CPT2, SHPRH, ZNF185, SLC5A3, B4GALT1, TBCD, SUPT4H1, STAT5B, SRSF9, PDCD6IP, TOR1A, ARHGEF1, COPS7B, RPP40, TIRAP, CDC37, MARCHF5, SAP30,
ZFHX4, PANK2, SLC17A5, HYCC1, SMARCD3, KRABD3, CCDC107, COL6A3, VAPA, TPI1, CALM2, TMEM255B, BUB3, HAPSTR1, LRSAM1, FN3KRP, VIM, NR1H3, SS18, FERMT1, H3-3A, PARG, CEP290, P3H1, FAM133A,
PCTP, CAPRIN1, EIF3M, CALU, ZNF200, CDC14B, GNAL, FBH1, SF3B1, BLOC1S1, TMEM129, PHF21A, CFDP1, CACNA2D1, ZFP30, EMILIN2, ODAD3, EDF1, PTOV1, VTI1A, HMGB3, RHOB, EPM2AIP1, KIAA1671, WNK1,
PPARGC1B, GM2A, MRGBP, RPS3A, CNR1, PCF11, TMEM187, R3HCC1L, EBF3, SPMAP2L, POLR2L, OAZ3, FOXJ1, CNOT11, PDE4A, PRR13, BMP4, GMEB2, AP3B2, ADAMTS5, RBBP7, GPN2, BSG, GMPPB, CDKN2AIP,
RNF24, SOCS5, NMRAL1, GPRIN3, KXD1, COL19A1, GLYR1, RBMS1, PGRMC1, SPSB2, BRPF3, AHRR, RNF170, FOSB, SALL1, NT5DC2, SGK1, ANKRD54, ANKRD11, PRCP, OAS3, NOG, FKBP2, SCRT2, PYCR2,
NUP62, CTTNBP2NL, GLIPR1L1, CCNI2, TMEM62, GABBR1, PHF19, MTREX, GOLGA5, NOTCH2NLA, TOP6BL, VPS33A, VAV2, MIMS1, MDP1, FBXO7, IKBKE, HOOK3, SLC20A1, GOLIM4, CDC73, SECISBP2L, CLVS2, MTUS1, PARD3,
RPS26, TXNDC16, APMAP, GPAA1, POC5, EEF1E1, NCOA5, PLXDC2, HIVEP1, AGTPBP1, CHURC1-FNTB, REEP4, PIN4, TCF7, CLDN6, C1orf159, LHX1, GPR137B, TNFSF12, CLTC, SBDS, FITM2, ATMIN, ZNF70, RPH3AL,
MTMR12, BAG3, PRR12, ING1, SLC11A2, BMP2K, TAFAZZIN, PUM3, FAM120AOS, ADGRB3, RHOA, TLCD3A, YPEL5, TOMM40, TBC1D2, SHISA2, CCNYL1, RALGDS, YAP1, CDK5, ASMTL, GTF3C4, SYNM, CD82, DOC2A,
PUS1, CDK4, MKRN2, PLS3, BARHL2, SETX, DCTN4, YLPM1, SPAG7, ZNF775, RBFA, KRT19, CXorf38, PPP1CA, MRPL50, CENPX, PLSCR3, NHERF1, ZNF546, PPP2R2A, CT62, SPECC1, CERS6, C5orf22, ACOT8,
SLC25A12, GOT1, HCFC1, CCDC174, MTCH2, SERTAD4, ZNF267, ZNF264, ATP2C1, GMEB1, GINM1, MRPL15, APLF, ZMYM2, TSEN54, CCNDBP1

Transcription factor: ZNF335 (zinc finger protein 335)
